microRNA set: GO0007270 neuron neuron synaptic transmission
Species: Rattus norvegicus
Database: miEAA, miRWalk GO mature

microRNAs (3):
rno-miR-494-3p, rno-miR-21-5p, rno-miR-132-3p
